Organism: Mus musculus
Source: Gene Ontology annotations
Aspect: biological process
Evidence codes: IEA electronic annotation; IMP mutant phenotype; ISO sequence orthology

Genes annotated directly (4):
- Ada (adenosine deaminase): involved in, IEA; ISO
- Adk (adenosine kinase): involved in, IMP PMID:2835956
- Dck (deoxycytidine kinase): involved in, IMP PMID:8748457; IEA
- Dguok (deoxyguanosine kinase): involved in, IEA; ISO PMID:19221117

Further genes annotated to more specific terms (23):
Nampt Ampd3 Gmps Nmnat1 Ampd1 Nmrk1 Nmrk2 Adsl Adss2 Gmpr2 Nmnat2 Nmnat3 Adss1 Aprt Nadsyn1 Slc25a51 Impdh2 Ampd2 Impdh1 Hprt1 Gmpr Pnp Naprt

GO term: purine nucleotide salvage
Any process which produces a purine nucleotide from derivatives of it, without de novo synthesis.
Identifier: GO:0032261
Parent terms: is a purine nucleotide biosynthetic process; is a purine-containing compound salvage; is a nucleotide salvage
Child terms with annotated genes: NAD+ biosynthetic process via the salvage pathway (10); purine ribonucleotide salvage (16); purine deoxyribonucleotide salvage (1)
